Glycogenosis, Type IA. Von Gierke Disease
Rattus norvegicus, PathWhiz, Enrichment Map gene sets

Identifier: PW121901
Note: members projected from human orthologs

Genes (15):
Mdh2, Aldob, Mpc1, Fbp2, Pck2, Cad, Gpi, G6pc3, Bpgm, Gapdhs, Pank4, Galm, Tpi1l2, Eno1, Slc2a13
